Disease: Axenfeld-Rieger syndrome
Species: Xenopus tropicalis
Database: Alliance of Genome Resources disease annotations
Description: An eye disease characterized by anterior segment ocular dysgenesis in addition to systemic abnormalities such as dental, cardiac, craniofacial, and abdominal wall defects.
Identifier: DOID:14686
Synonyms: Axenfeld anomaly; Axenfeld-Rieger anomaly; Axenfeld-Rieger anomaly with or without cardiac defects and/or sensorineural hearing loss; Axenfeld syndrome; iridogoniodysgenesis with somatic anomalies; RGS - Rieger syndrome
Parent terms: is a autosomal dominant disease; is a syndrome; is a Eye Abnormalities
Child terms with annotated genes: Axenfeld-Rieger syndrome type 1 (2); Axenfeld-Rieger syndrome type 3 (2)
Evidence codes: IEA electronic annotation

Associated genes (2):
- pitx2 (paired like homeodomain 2): implicated via orthology, IEA based on PITX2 (Hsa), pitx2 (Dre)
- foxc1 (forkhead box C1): implicated via orthology, IEA based on FOXC1 (Hsa), foxc1a (Dre)

Further genes annotated to more specific terms (2):
hmgn2, bmp4
